biliary tract disease
Xenopus tropicalis, Alliance of Genome Resources disease annotations

A hepatobiliary disease that is located in the biliary tract.

Identifier: DOID:9741
Synonyms: BILIARY TRACT ABNORMALITY; biliary tract diseases
Parent terms: is a hepatobiliary disease
Child terms with annotated genes: biliary tract benign neoplasm (138); gallbladder disease (93); cholelithiasis (9); bile duct disease (356)
Further genes annotated only to more specific terms: 399
Evidence codes: IEA electronic annotation

Associated genes (1):
- fgf2 (fibroblast growth factor 2): marker via orthology, IEA based on FGF2 (Hsa)
